sternum
Homo sapiens, Harmonizome dataset TISSUES Text-mining Tissue Protein Expression Evidence Scores

A compound ventral bone or cartilage of most vertebrates other than fishes that connects the ribs or the shoulder girdle or both and in humans consists of the manubrium, gladiolus, and xiphoid process. (BRENDA Tissue and Enzyme Source Ontology, BTO_0001302)

Set type: tissue
Association: protein-tissue associations from automated text-mining of biomedical literature
Measurement: association by text-mining

Genes (202):
NOTCH1, PKM, FOXH1, HOXB9, BMP5, IHH, LBR, PLPBP, INS, SMUG1, PTH, CRP, RNLS, ALPP, ALPG, ALPL, HOXB4, BMP2, RGS18, CST11, PTHLH, HOXB2, GIMAP2, KAT8, RUNX2,
HOXC9, BMP6, TEF, HOXD12, PGRMC1, PKDCC, OR10T2, FAM120A, ACAN, COL2A1, COL10A1, SELENOO, COL1A2, LRP10, SNN, RERE, RIMS3, HOXD13, SMAD6, RPS6KB2, ALX4, SOX9, DYM, PIK3C2A, TPRG1L,
SNTG1, ASRGL1, HOXC8, HOXD11, TGFB1, SIK3, BAZ2A, EIF3K, MATN1, PIGB, ALX3, GPR139, MATN4, NOL9, HDAC4, MGAM, TAOK1, MLX, COL6A1, LST1, TNNI3, FFAR3, DMRT2, RCE1, MYF6,
MATN3, FGF2, FAM131C, TGFB2, SLC35E2B, FREM1, RHOA, HPCAL1, BOC, HOXB1, BMP7, TG, SHH, ALB, LMBR1, WASH7P, BMP4, BRD7, WASHC1, WASH6P, SMAD3, MAPK1IP1L, TCOF1, MNX1, TST,
AKAP5, PRRX1, FRAS1, SERPINA7, PDLIM1, PGR, ACACA, RFXANK, F9, BTRC, LPAR4, SNX9, FOXD3, AADACL3, TBX5, SALL4, SCNN1D, WNT9A, PLCE1, HOXC4, MYH4, SPEN, PBX2, SMAD5, GDF5,
HOXD9, MAN1A1, TUBE1, LRP4, MRO, EPB41L1, SPP1, PTP4A1, WDFY2, RUNX1, F7, PTCH1, MYF5, HOXD3, MYOG, IMPACT, CFAP74, HOXB6, MMP13, TACC3, MB, NSD2, CUTA, CEACAM8, MAN2B1,
WTIP, TBX1, ACLY, POLR2A, TRAF4, FN1, MIER1, MYH10, SLC67A1, GLI3, LUM, FDX1, NDUFS2, F2, TF, NBPF1, ERBB2, SPARC, COA8, TNFRSF4, ART1, ACE, PAX1, PTOV1, BMPR2,
RUNX3, HOXA4, EWSR1, NCOA1, KIF3A, PTCH2, TNNT2, ZC3H12D, SLC34A2, HOXB13, KMT2A, SDC3, PLAG1, SHF, HAND1, MRPL58, DNAH8, ACACB, MEGF6, CYGB, F3, ZEB1, FHL1, ADGRV1, CNMD,
HAND2, ACAA1
